Organism: Homo sapiens
Source: Enrichr library lncHUB lncRNA Co-Expression
Set type: genes whose expression correlates most with the named gene across public RNA-seq samples
Resource: https://amp.pharm.mssm.edu/lnchub/

Genes (100):
- CCDC163 (CCDC163 homolog)
- CDH20 (cadherin 20)
- TAFA5 (TAFA chemokine like family member 5)
- ASB3 (ankyrin repeat and SOCS box containing 3)
- ADCYAP1R1 (ADCYAP receptor type I)
- TTYH1 (tweety family member 1)
- JAKMIP2 (janus kinase and microtubule interacting protein 2)
- GPM6A (glycoprotein M6A)
- APBA2 (amyloid beta precursor protein binding family A member 2)
- SLCO1A2 (solute carrier organic anion transporter family member 1A2)
- ATP1A2 (ATPase Na+/K+ transporting subunit alpha 2)
- MTSS2 (MTSS I-BAR domain containing 2)
- DIPK1C (divergent protein kinase domain 1C)
- DAAM2 (dishevelled associated activator of morphogenesis 2)
- GPR75 (G protein-coupled receptor 75)
- SALL2 (spalt like transcription factor 2)
- AHCYL1 (adenosylhomocysteinase like 1)
- DTNA (dystrobrevin alpha)
- GRIK4 (glutamate ionotropic receptor kainate type subunit 4)
- SLCO1C1 (solute carrier organic anion transporter family member 1C1)
- TMOD2 (tropomodulin 2)
- FGF1 (fibroblast growth factor 1)
- LLGL1 (LLGL scribble cell polarity complex component 1)
- NKAIN4 (sodium/potassium transporting ATPase interacting 4)
- HEPACAM (hepatic and glial cell adhesion molecule)
- MRO (maestro)
- FEZ1 (fasciculation and elongation protein zeta 1)
- B3GAT2 (beta-1,3-glucuronyltransferase 2)
- PCYT1B (phosphate cytidylyltransferase 1B, choline)
- IQCK (IQ motif containing K)
- SYT11 (synaptotagmin 11)
- CPE (carboxypeptidase E)
- TSC22D4 (TSC22 domain family member 4)
- GABRG1 (gamma-aminobutyric acid type A receptor subunit gamma1)
- JAM2 (junctional adhesion molecule 2)
- CERS1 (ceramide synthase 1)
- FMN2 (formin 2)
- ADCY8 (adenylate cyclase 8)
- MLC1 (modulator of VRAC current 1)
- APC2 (APC regulator of Wnt signaling pathway 2)
- MTURN (maturin, neural progenitor differentiation regulator homolog)
- PEA15 (proliferation and apoptosis adaptor protein 15)
- QKI (QKI, KH domain containing RNA binding)
- CASTOR3P (CASTOR family member 3, pseudogene)
- PAQR6 (progestin and adipoQ receptor family member 6)
- WASF3 (WASP family member 3)
- SLC25A18 (solute carrier family 25 member 18)
- NDRG2 (NDRG family member 2)
- HEPN1 (hepatocellular carcinoma, down-regulated 1)
- RAB41 (RAB41, member RAS oncogene family)
- PAX6 (paired box 6)
- SLC1A3 (solute carrier family 1 member 3)
- P2RY12 (purinergic receptor P2Y12)
- NCAM1 (neural cell adhesion molecule 1)
- GPM6B (glycoprotein M6B)
- FAM107A (family with sequence similarity 107 member A)
- NTRK2 (neurotrophic receptor tyrosine kinase 2)
- SMOX (spermine oxidase)
- DCLK2 (doublecortin like kinase 2)
- PLEKHB1 (pleckstrin homology domain containing B1)
- ETNPPL (ethanolamine-phosphate phospho-lyase)
- SPARCL1 (SPARC like 1)
- PPP2R2B (protein phosphatase 2 regulatory subunit Bbeta)
- GDF1 (growth differentiation factor 1)
- ADCY2 (adenylate cyclase 2)
- ZCCHC18 (zinc finger CCHC-type containing 18)
- CACNG7 (calcium voltage-gated channel auxiliary subunit gamma 7)
- SCHIP1 (schwannomin interacting protein 1)
- IL17D (interleukin 17D)
- GFAP (glial fibrillary acidic protein)
- VXN (vexin)
- RFTN2 (raftlin family member 2)
- THRA (thyroid hormone receptor alpha)
- ENHO (energy homeostasis associated)
- CTNND2 (catenin delta 2)
- KCNN3 (potassium calcium-activated channel subfamily N member 3)
- ALDOC (aldolase, fructose-bisphosphate C)
- CADM4 (cell adhesion molecule 4)
- OGFRL1 (opioid growth factor receptor like 1)
- KLHL32 (kelch like family member 32)
- GPRC5B (G protein-coupled receptor class C group 5 member B)
- RND2 (Rho family GTPase 2)
- AMER2 (APC membrane recruitment protein 2)
- SNN (stannin)
- SLC25A53 (solute carrier family 25 member 53)
- MIR9-1HG (MIR9-1 host gene)
- KCNJ10 (potassium inwardly rectifying channel subfamily J member 10)
- NACC2 (NACC family member 2)
- IQCJ-SCHIP1 (IQCJ-SCHIP1 readthrough)
- RFX4 (regulatory factor X4)
- NTSR2 (neurotensin receptor 2)
- LUZP2 (leucine zipper protein 2)
- LIX1 (limb and CNS expressed 1)
- APC (APC regulator of Wnt signaling pathway)
- RGMA (repulsive guidance molecule BMP co-receptor a)
- FUT9 (fucosyltransferase 9)
- BAALC (BAALC binder of MAP3K1 and KLF4)
- FRMPD3 (FERM and PDZ domain containing 3)
- DENND5A (DENN domain containing 5A)
- KIF1B (kinesin family member 1B)

Set: LINC01338
